# GOBP_POSITIVE_REGULATION_OF_CELL_DEVELOPMENT

Organism: Homo sapiens
Source: MSigDB 2026.2.Hs, GO biological process

positive regulation of cell development

Members (361):
ACIN1, ACTB, ACTL6A, ACTL6B, ACTN3, ADAM7, ADAM8, ADCY10, ADD1, ADNP, AGER, AMBRA1, AMIGO1, ANAPC2, ANKRD27, ANXA1, AP3B1, ARID1A, ARID1B, ARID2, ARMCX5-GPRASP2, AXL, BAD, BAIAP2, BCL11A,
BCL6, BDNF, BIN1, BMP2, BMP4, BMPR2, BNC1, BRD2, BRD4, BRD7, BTK, CALCA, CAMK2B, CAPRIN1, CAPRIN2, CASP8, CBFB, CCL19, CCR1, CD27, CD4, CD46, CD74, CD80, CD86,
CDH2, CDH5, CDKL3, CDKL5, CHODL, CLCF1, CLCN2, CLDN5, CLEC7A, CORO1C, CR1, CSF1, CTNNB1, CTNNBIP1, CUL7, CUX1, CUX2, CX3CL1, CX3CR1, CXCL12, CXCR4, DAG1, DBN1, DCSTAMP, DCT,
DDRGK1, DHX36, DICER1, DISC1, DLK1, DRD2, DSCAM, DUSP10, E2F1, EEF2K, EEIG1, EFNA5, EGR2, EP300, EPHA4, EPHB2, EVI2B, F11R, FADD, FBXW8, FES, FMR1, FOXO3, FOXP3, FXR1,
FXR2, FZD3, FZD4, GAS6, GATA3, GDI1, GFAP, GLI2, GLI3, GOLGA4, GPER1, GPR65, GPRASP3, GRM5, HAP1, HAX1, HCLS1, HES1, HLA-DRA, HLA-DRB1, HLA-G, HMGB1, HOXA11, HSF1, ID2,
IFNG, IHH, IL10, IL12B, IL12RB1, IL13RA1, IL17A, IL18, IL1B, IL1RAPL1, IL2, IL23A, IL23R, IL2RA, IL2RB, IL2RG, IL34, IL36B, IL4, IL4I1, IL4R, IL5, IL6, IL7, IL7R,
INPP5D, ISLR, ISLR2, JUP, KAT5, KDM1A, KHDC3L, KIT, KLHL25, L1CAM, LEF1, LGALS9, LIF, LIG4, LILRB2, LILRB4, LIMK1, LMOD3, LRP2, LRP8, LTA, LYN, MACF1, MAG, MALT1,
MAP1B, MAP3K13, MAP6, MAPRE3, MAPT, MDK, MEGF8, METRN, MIR125B1, MIR142, MIR145, MIR21, MIR221, MIR222, MIR486-1, MME, MMP14, MPL, MYB, MYF5, MYF6, MYOD1, MYOG, MYRF, NAP1L1,
NCKAP1L, NEDD9, NEURL1, NFKBID, NFKBIZ, NKAP, NKX6-1, NLRP3, NOTCH1, NOTCH2, NPTN, NRDC, NRP1, NTN1, NTRK2, NUMB, NUMBL, OBSL1, OCSTAMP, OPA1, OPRM1, PAFAH1B1, PAK1, PARP6, PBRM1,
PCID2, PCK1, PF4, PHF10, PIK3R6, PLA2G3, PLAG1, PLXNB1, PLXNB2, PLXNB3, PLXNC1, PLXND1, PNP, POU4F1, POU4F2, PPARGC1B, PPP1CC, PPP3CA, PRKCA, PRKCH, PRKCI, PRKCZ, PRKDC, PRMT5, PROC,
PTN, PTPRD, PTPRZ1, QKI, RAB21, RAG1, RARA, RASGRP1, RASSF10, RELN, RFX3, RGS14, RHOA, RHOH, RIPK1, ROBO1, ROBO2, ROBO3, RPTOR, RUFY3, RUNX1, RUNX3, S1PR2, SART1, SEMA4D,
SEMA5A, SEMA7A, SERPINE2, SERPINF1, SHANK3, SHH, SHOX2, SHTN1, SIRT2, SKIL, SLC30A1, SLC7A5, SLIT2, SLITRK1, SMAD7, SMARCA2, SMARCA4, SMARCB1, SMARCC1, SMARCC2, SMARCD1, SMARCD2, SMARCD3, SMARCE1, SMURF1,
SNW1, SOCS1, SOCS5, SOX10, SOX11, SOX12, SOX13, SOX4, SOX8, SPEN, SPI1, SPINT1, SS18L1, STAU2, SYK, TBC1D24, TENM4, TESC, TESPA1, TGFB1, TGFBR2, TGM2, TLR9, TM4SF19, TMEM64,
TMPRSS12, TNF, TNFRSF11A, TNFRSF1B, TNFSF11, TNFSF4, TNFSF9, TRAF6, TRAK1, TREM2, TRIB1, TRIM32, TRPC5, TRPV2, TSPO, TTBK1, TWF2, TYROBP, VEGFA, VIM, VNN1, VSIR, WDR62, WNT2, XBP1,
XRCC6, ZAP70, ZBTB1, ZBTB16, ZBTB7B, ZFP36L1, ZFYVE27, ZMIZ1, ZNF335, ZNF365, ZNF488

Exact source: GO:0010720
